GO term: positive regulation of mitotic recombination
Species: Xenopus tropicalis
Database: Gene Ontology annotations
Description: Any process that activates or increases the frequency, rate or extent of DNA recombination during mitosis.
Identifier: GO:0045951
Synonyms: up regulation of mitotic recombination; up-regulation of mitotic recombination; upregulation of mitotic recombination
Parent terms: is a regulation of mitotic recombination; is a positive regulation of DNA recombination
Regulates: positively regulates mitotic recombination
Aspect: biological process
Evidence codes: IBA biological aspect of ancestor

Genes annotated directly (1):
- ercc2 (excision repair cross-complementation group 2): involved in, IBA
